Organism: Homo sapiens
Source: Probes & Drugs

Targets (11):
- CHRNA10 (cholinergic receptor nicotinic alpha 10 subunit): biochemical pActivity 8.82
- CHRNA2 (cholinergic receptor nicotinic alpha 2 subunit): biochemical pActivity 8.82
- CHRNA3 (cholinergic receptor nicotinic alpha 3 subunit): biochemical pActivity 8.82
- CHRNA4 (cholinergic receptor nicotinic alpha 4 subunit): biochemical pActivity 8.82
- CHRNA5 (cholinergic receptor nicotinic alpha 5 subunit): biochemical pActivity 8.82
- CHRNA6 (cholinergic receptor nicotinic alpha 6 subunit): biochemical pActivity 8.82
- CHRNA7 (cholinergic receptor nicotinic alpha 7 subunit): biochemical pActivity 8.82
- CHRNA9 (cholinergic receptor nicotinic alpha 9 subunit): biochemical pActivity 8.82
- CHRNB2 (cholinergic receptor nicotinic beta 2 subunit): biochemical pActivity 8.82
- CHRNB3 (cholinergic receptor nicotinic beta 3 subunit): biochemical pActivity 8.82
- CHRNB4 (cholinergic receptor nicotinic beta 4 subunit): biochemical pActivity 8.82

Compound: UB 165 fumarate
